regulation of establishment of bipolar cell polarity
Canis lupus familiaris, Gene Ontology annotations

Any process that modulates the rate, frequency or extent of the establishment of bipolar cell polarity. Bipolar organization is the organization that is a mirror image along an axis from a plane.

Identifier: GO:0061172
Parent terms: is a regulation of establishment of cell polarity
Regulates: regulates establishment of bipolar cell polarity
Aspect: biological process
Evidence codes: IEA electronic annotation

Genes annotated directly (1):
- ANKFN1 (ankyrin repeat and fibronectin type III domain containing 1): involved in, IEA
